Fli1
Mus musculus, miEAA, miRTarBase mature

microRNAs (3):
mmu-miR-1839-5p mmu-miR-335-3p mmu-miR-877-5p
